Organism: Homo sapiens
Source: miEAA, miRPathDB GO Biological process mature

microRNAs (1):
hsa-miR-9-5p

microRNA set: carnitine transport
